Compound: theophylline
Species: Homo sapiens
Database: DSigDB
Evidence: ChEMBL activity

Targets (1):
- EHMT2 (euchromatic histone lysine methyltransferase 2): Potency 3358.7 nM
